Organism: Homo sapiens
Source: Enrichr library Rare Diseases AutoRIF Gene Lists
Set type: genes associated with a disease
Resource: https://amp.pharm.mssm.edu/geneshot/

Genes (184):
HSP90AA1, ANKAR, AIRE, COIL, BDNF, PON1, GK, GLIPR1, ICAM1, GAA, CYP51A1, TYR, EPCAM, DDIT3, EPB41L1, DPT, COG6, RAN, FAS, IL11, C3, AKT1, NPC1, GPI, POR,
NES, RELA, ALG9, FASLG, SLC25A13, CASP1, GJA8, CLCN3, CIT, CRYAA, PTS, APOB, AGA, OCA2, FRY, LPO, GALT, SRI, IMPA1, MYC, GAN, PMM2, ABO, CTNS, CCS,
CCL4, BAD, ATM, BTC, CRYBB2, GALP, MARCO, G6PD, CYP19A1, ANG, CA2, CAD, PIP, POMC, VIT, NOS2, FXN, BMP15, C2, POLK, HBA1, ERG, WDR87, PDPK1, HPX,
MALL, FHIT, LEP, MAP1B, SEMA7A, ACADM, FOXE3, ABCC8, HP, CFTR, HSPA5, LEPR, MARS1, NODAL, BOLL, HMOX1, BAMBI, CHAT, GEMIN4, C6, FUT8, GALE, TG, IL11RA, SPARC,
SELL, NCAM1, FAU, EPB41L2, FMR1, DLD, S100A8, COLQ, AFP, CAST, ATF4, GAL, PITX3, TTL, MAPDA, SOD2, TRIO, ARC, APOA1, PARN, IGFBP3, AMH, NGF, OSCAR, INA,
MAF, ANXA1, ABR, RS1, ALDOB, PAH, CAPN3, TF, RIC1, IDS, OTC, ST8SIA2, PGM1, BIRC3, TERT, PDK1, APC, SCD, TNF, MLC1, MAL, B4GALT7, TAF1A, AKR1B1, PTH,
NOX1, ITCH, SEPTIN4, GDF9, TAPT1, CD4, PRKCG, CASP3, KIT, GAR1, CYBA, UBC, MTHFR, MMAA, MAK, PGC, IL16, PAX6, RPE, MSC, AMBP, CLC, POLE, VIP, MVK,
MGAT1, SHBG, GK2, MTOR, CD109, GALK1, PANK2, CEACAM5, SPR

Gene list: Galactosemia
